# ZIC2 (Zic family zinc finger 2)

Organism: Homo sapiens
Source: ChEA3 tissue library, circulatory
Content: genes co-expressed with the factor in samples of this tissue

Co-expressed genes (300):
TP73, TERT, PAX2, UGT2B7, USP43, LRRN4, NEUROG2, LSR, MNX1, PHF21B, LARGE2, MANEAL, CSPG5, ZBED10P, CAPSL, S100A2, FBXO2, ARHGEF16, CD70, SPINT2, RBM11, IL22RA1, NOTUM, NBEAP3, KRT8,
AP1M2, C1QL1, C1QL4, RASGEF1C, CDC42BPG, GALNT14, KIAA0319, HENMT1, LRTM2, SEPTIN14P12, ADGRB1, NETO1, MT1JP, PRSS22, SLC48A1, BRSK2, TINAG, MAD2L2, CA10, LY6K, DDX27, KREMEN2, MCIDAS, RIPK4, PDZD4,
VSTM1, PDZK1IP1, HMSD, PKP3, RHEBL1, RAB19, KIRREL2, KIF2C, H2AB3, RECQL4, BEGAIN, CTSV, MYBL2, KCTD14, CATSPERZ, NCOR1P1, UCN2, MAPK8IP2, DLX1, GJB3, INSM2, ZBED2, PKMYT1, CYP4F29P, RARRES2P6,
CDT1, CAMSAP3, FAM241B, E2F1, OTX1, LHX1, CATSPERQ, NMD3P1, NELFCD, HOXD11, FAM81A, FBXL16, TRAIP, GRIN2C, CDRT15P10, ENO1, KRT32, CCNO, LA16C-60H5.7, HOXC13, E2F2, H2AB2, BAIAP2L1, CLPSL2, RTN4R,
PRR5-ARHGAP8, KISS1R, IFNLR1, STRA13, BRD9, KHDC1L, PROC, MT1E, SYP, NUDT1, SLCO4A1, RAP1GAP, RPS6KA1, PQBP1, GPRIN1, ASPNAT, RP11-501C14.7, AC007325.4, HSD17B10, CLDN9, APOBEC3B, RIMS3, CNFN, TMEM52, DBNDD2,
CITED4, MATN4, FAHD2B, WDR62, GPRC5D, RBFA, UBE2S, AC016292.3, POU5F1, SPDEF, HNF1B, TRIM7, RP4-800M22.1, RIPPLY2, WFDC2, RP1-34B20.4, GAD1, ACTR5, BCL2L12, TRIML1, NMU, LBX1, LRRC61, HUS1B, XK,
GPR3, RP13-726E6.2, PLEKHG4B, DMKN, TUBB8P7, KRT16, GSS, CHMP1A, HMGB2P1, SFN, MT1XP1, DRC10, ZNF593, DNAI1, NSUN5, CYC1, GREP1, B4GALNT1, IRX2-DT, GRB7, RHOV, TRIP13, NCAPH2, HES6, CDCA5,
SPMAP2, C19orf33, TMEM191B, UBE2C, CLPTM1L, SLC29A2, SACK1B, AUNIP, PDF, CRYBG2, PIMREG, FAM43B, NRG2, PRKCZ, CCNE1, PADI1, TOMM40, TMEM89, CTAGE8, CDK5RAP1, KRTAP2-4, SUV39H1, OR2B6, SERPINA6, RP11-109N23.6,
AKR7A3, SPATA33, SYT8, ACY3, DISP3, ADM5, COCH, HESX1, ITPKA, TIMM17B, F8A1, ELFN1, SNRPB, S100A6, DLL3, RHOF, ADRM1, CFAP144, CLDN1, KAAG1, FOXRED1, MAP7, CFAP73, ATAD3B, CTNNBL1,
TUBB8B, TK1, ACAA2, GALR2, ATOH7, ENTPD2, PDRG1, EVPL, PLP2, MT2A, COL26A1, DUSP9, ADORA1, TGFA, WWC1, MST1R, FAM156B, MVD, ORC1, ACOT1, HMCES, RP11-22B23.1, IDH3B, CORT, PCNA,
SFMBT1, KLHDC4, DDR1, RRP1, SHISA8, PAFAH1B3, RFC2, MTG2, EPHA6, NFS1, SYNGR3, RP13-644M16.5, EGR4, H2AX, CIB2, CDCA8, HSPBP1, ZNF602P, SYNGR4, FAM209A, OR2W6P, TRAPPC2L, LAGE3, CELSR2, CTAGE4,
TIGD3, BOP1, GJB7, ALKBH2, RP1-228P16.1, ABCC6P2, DDX19B, LLGL2, KRT18, PAQR4, PPFIA3, SSTR5, ATAD3A, OVOL2, EEF1A2, SLC26A10P, NUP210, DDX11, CDC20, TTC9B, ROPN1L, ATP5MC1P4, F12, FAM25A, WRAP53
